# Jun (Jun proto-oncogene, AP-1 transcription factor subunit) (part 2 of 2)

Organism: Rattus norvegicus
Source: TFLink, small- and large-scale evidence

Targets, continued:
Camta2, Churc1, Dcaf13, Nsrp1, Otud5, Ubr3, Flot1, Ppp1r12a, Ubap1, Ino80e, Slc39a3, Ormdl2, Pdcl3, Ankrd44, Znf780b, Fbl, Cemip2, Cyth1, Thoc3, Erp29, Cxcl14, Tigd5, Grhpr, Psma4, Mto1,
Ubn1, Dhps, Pold2, Snrpc, R3hcc1l, Braf, Gtf2e2, Psap, Itfg2, Ski, Fhad1, Clcn7, Atp13a3, Wnk1, Hibch, Csf2ra, Lig4, Polr1c, Pparg, Plekhh3, Phkg2, Cnpy2, Abt1, Rbis, Abca12,
Lcor, Cenpc, Ulk3, Bbox1, Tmem67, Ccny, Rpl36, Sike1, Washc4, Fkbp14, Akt1s1, Zfp696, Myl9, Rpl23a, Ptprv, Lax1, Psmd5, Stxbp3, Ntpcr, Acss3, Pgm3, Hras, Serpina7, Qpctl, Trim32,
Fcgrt, Klf3, Ddx21, Cacna1d, Tmem144, Rasgrp2, Pkd1l1, Pigb, Abcb11, Cavin1, Pigt, C2h1orf52, Spred2, Pdrg1, Cdk9, Ascc3, Fzd1, Zfyve1, Rnf115, Rgn, Dock1, Eif1ad, Apeh, Tmem71, Nsmce2,
Pak2, Zfand2b, Tmem53, Prkd2, Dmxl2, Rab40c, Mlf1, Ccdc92, Ing4, Nlgn2, Cad, Usp49, Stag3, Ss18l1, Fech, Wbp1l, Pmpcb, Sirt6, Grn, Mrpl43, Cpsf4, Ell2, F2rl2, Palmd, Aurkb,
Rpl35, Lcmt1, C5h1orf122, Pik3c3, Tspan31, Chmp4c, Dxo, Ptpn9, Atxn7l3, Kif3b, Eif5a, Tbc1d17, Spry1, Odf2, Rab6a, Shisa5, 2810025M15Rikl, Pole3, Prrc2a, Psmd3, Cdc50a, Erlec1, Hnrnpdl, Tbc1d10a, Utp15,
Prune1, Cited2, Glt8d1, Nr1d1, Mib1, Zfp644, Pdcd11, Cln3, Vps37a, Wdr41, Hint1, Foxd2, Fam98a, Utp25, Ano10, Or1x2, Mynn, Polr2a, Ddx55, Frmd8, Wdr7, Sidt2, Lias, Gzf1, Glyatl2,
Eif3f, Kif2c, Cog3, Haspin, Nit2, Them4, Atg3, Wdr45b, Gorasp1, Phf1, Cttnbp2nl, Ndufb8, Pitpna, Kif26b, Tm7sf2, Mrpl42, Trib1, Fbxl8, Dph5, Nat2, Hykk, Cyp2e1, Wbp2, Cptp, Abi3,
Eri3, Caskin2, Tagln2, Cyp2t1, Ilrun, Albfm1, Helb, C5h1orf50, Alkbh5, Eed, Rnps1, Tceal9, Mterf3, Prkci, Clptm1, Fam151b, Dcaf7, Ccdc174, H2bc27, Plpp5, Cse1l, Arhgap19, Azin1, Grk6, Lnx2,
Gkn3, Eef1akmt2, Kif1b, Ddx24, Otulinl, Calr, Slc25a10, Tpst1, Plbd1, Lims1, Gstt3, C9h2orf69, Aida, Aldoa, Agbl3, Slc6a12, Exoc6b, Rps6kb2, Wdr19, Dhrs7, Wdr3, Cdk7, Ralgapa2, Degs1, Fastkd3,
Ifi47, Ube4a, Ppfia4, Edar, Wdr46, Usp18, Phf20, Pan2, Slc35f5, Dcbld2, Fads6, Gch1, C3h9orf78, Btn2a2, Rps26-ps13, Psmd10, Lsr, Pom121, Ttc19, Vat1, Daxx, Pitpnb, Man1b1, Nrip3, Nbas,
Hdac2, Sdad1, Nmnat1, Sri, Mthfs, Adat2, Slc25a27, Cebpg, Lrrc41, Timm9, Ndufa5, Orm1, Arfgap2, Cfap100, Rps27l, Alg2, Vnn3, Sacm1l, Clp1, Tmco1, Stkld1, Mgat2, Dhrs7b, Rrp1b, Mtmr10,
Hsd17b11, Gc, Serac1, Vapa, RT1-N2, Polr1h, Utp6, Mrpl3, Hsph1, Ptpru, Gypc, Rps15, Mbl1, Ndufs1, Arg1, Mafk, Ppargc1b, Smcr8, Apoe, Zfp236, Eif4e, Ubfd1, Pex2, Tcerg1, Dcp1a,
Atxn7, Zfp839, Klkb1, Cblb, Tbc1d22al, Pyroxd1, Pdp1, Depp1, Lonp2, Klc4, Rnf141, Ext1, Gys2, Coq3, Scamp5, Akap17b, Ostc, Gde1, Aqp11, Fbxo3, Tomm40l, Spata1, Hps1, Gba1, Tsen54,
Fam43a, Osgin2, Slc7a2, Ncln, Depdc1, Cep70, Pabir1, Napepld, Map3k2, Ctnnbl1, Arih2, Mfsd11, Ttc14, Cfap298, Hyal2, Appbp2, Scamp2, Rab40b, Tomm5, Vps18, Lamc1, Bcl2l1, Prps1, Pcsk7, Pex16,
Supt5h, Syngr1, Mrpl4, Meis3, Dvl2, Bco1, Eprs1, Eif2s3, Cops4, Nkiras2, Pik3ca, Emc6, Lysmd3, Tbp, Cited1, Pak6, Tepsin, Thap6, Cept1, Skic8, Abtb3, Hoxb5, Pars2, Txlna, Gls2,
Ifih1, Tbc1d9, Tmem123, Smtn, Phf21b, Fam204a, Zbtb49, Ciao2b, Eri1, Pard6b, Mrnip, Cfap96, Rps11, Pck1, Taf8, Liat1, Serpine1, Slc22a7, Sumf1, Ndufv1, Gtf2h1, Scnn1g, Cdr2l, Nudcd1, Apoc3,
Pex11a, Trim8, Get3, Zfp706, Slc20a1, Rbl2, Tmem101, Cbll1, Dusp28, Zfyve27, Fam222a, Tfcp2, Trir, Usp36, Gstz1, Rcbtb1, Hspb8, Faap24, Eapp, Rap2c, Mfge8, Hsd17b8, Atp6v0b, Fam117b, Mbd4,
Med27, Rnf186, Yod1, Enpp3, Klhl22, Rtn4ip1, Sox13, Mib2, Tspan33, Dalrd3, Tafa4, Trpc4ap, Afg2a, Ndufb9, Pofut3, Lrig2, Pdxkl1, Sesn2, Rrp8, C17h6orf52, Brf1, Ankef1, Catsperd, St6galnac4, Tmem60,
Ppa1, Acot13, Slc25a11, Fuz, Mdn1, Cdkl2, Cxadr, Gstm4, Serp1, Pcyt2, Tasp1, Dhrs4, Ppargc1a, Col4a4, Fancc, Armc2, Pnkd, Atp10b, Mesd, Smim7, Mettl16, Uckl1, Plscr3, A4gnt, Asb6,
Zfp61, Depdc5, Uxt, Abhd6, Prmt9, Tpk1, Lclat1, Map2k2, Akr1b1, Tbl2, C3h15orf62, Ndst1, Atxn2l, Rnf214, Hlx, Zfp26, Tra2b, Spast, Mapk8ip3, Lamp1, Agfg1, Chaf1a, Ahcyl1, Smg5, Arl14,
Zbtb10, Ier3, Brwd3, Ilf2, Clip2, Ddhd2, Nfia, Eno1, Ogg1, Rab7a, Zyx, Snrnp48, Dhcr7, Pign, Scyl3, Ahcy, Smarce1, Fam110c, Sec13, Cyp4f4, Vps26c, Dynll1, C10h16orf90, Cdk5rap1, Nomo1,
Atxn7l3b, Marchf7, Eif2b5, Rbm11, F11r, Map9, Plek2, Depdc7, Hnrnpc, Cox11, Me3, Babam1, Pam16, Atl2, Nedd1, Blzf1, Ptges3l1, Jade1, Dnase1l3, Rcan1, Mob3b, Cebpd, Ubtf, Mkks, Cdc42ep3,
Vapb, Cs, Ndrg1, Cntrob, Pik3r2, Pomgnt1, Mrpl35, Tubgcp5, Tbk1, Ddx5, Plpp6, Klf9, Tmem214, Tmsb10, Mtx3, Ctr9, C2h4orf46, Efnb1, Ttr, Aff1, Exosc2, Or2n1g, Nol6, Scnm1, Twnk,
Anp32b, Hectd2, Ppm1f, Gdap2, Sgo1, Neil3, Spcs2, Bcl2l2, Spint3, Marchf3, Stat3, Mrpl57, Ighmbp2, Vamp1, Coq8a, Ndrg2, Dnajc16, Grpel2, Tnfaip3, Chek2, Ubac1, Dguok, Cby1, Nudt13, Sipa1l1,
Smc1a, Polq, Alg5, Plod1, Ubxn2a, Tmem198b, Zfp105, Med19, Cggbp1, Letm2, Slc25a23, Slc52a2, Nipa2, Polr2j, Eipr1, Zfp688, Arpc2, Mmd, Zfp507, Phospho1, Selenof, Tbc1d25, Wdr37, Gemin4, Rnf41,
Cldn14, Top2a, Adam10, Homer1, Csgalnact2, Samd1, Pnpo, C2, Wdcp, Cip2a, Jrkl, Fbxo21, Crls1, Fbf1, Ttc39b, C2cd3, Flt4, Sufu, Ptgfr, Nectin1, Hsd3b7, Nlrc4, Ap1b1, Shld2, Rasal2,
Rab2b, Ddb2, Apoa2, Spag17, Nup107, Adrm1, Togaram1, Cep57, Rhbdd2, Alg13, Tbcc, Pax6, Fdps, Serinc5, Zfat, Frs2, Hps6, Lrrc46, Ptges3, Trappc14, Emc3, Mindy2, Fah, Tmem14c, Txlng,
Timp3, Slc39a9, Ears2, Bloc1s6, Acly, Fosb, Tasor, C19h16orf46, Mia3, Slco2a1, Cyp4a3, Hspa1l, Terf2ip, Ube2e1, Pla1a, Scamp3, Ndufb2, Wdr91, Tbc1d8, Kpna6, Slfn9, Pigx, Clybl, Tcf4, Hira,
Sec14l5, Cdc25c, Dynlrb1, Recql4, Fxyd5, Chrnb1, Brk1, Ddx31, Pnpla1, Mtrr, Ptpn4, Aip, Ep400, Lrrc1, Slirp, Vamp2, Foxd1, Smndc1, Mug1, Vps29, Rusf1, Ezh2, U2surp, Btg2, Vmac,
Fam187b, Nup153, Rps12l4, Dio1, Tmem129, Tspyl1, Snapin, Spsb3, Ppil3, Herc4, Scg2, Golim4, Esyt2, Igfbp1, Uros, Rngtt, Tmem106b, Gamt, Atp6ap2, Rapgef6, Vbp1, Tox4, Mtpap, Lrrc61, Gpx1,
Irgm, Cyp17a1, Med24, Por, Lrp6, Pdhb, Zswim8, Clcn3, Maf, Itpkc, Mrm1, Rbm3, Kirrel1, Sap30bp, Proc, Arl4d, Esco2, Ptbp3, Zcchc17, Thap12, Larp7, Kdm1b, Zfp689, Hemk1, Sec16b,
Acnat2, LOC108348180, Lpin1, Pdzd9, Tubg2, Gstt1, Uqcrh, Alkbh1, Ccdc30, Malt1, Cdadc1, Chtf8, Clic4, Rgp1, Atm, Rsrp1, Ugt2b34l1, Cdipt, Zc3h3, Neil2, Pin1, Foxn3, Wrnip1, Bmal1, Ano4,
Zmat1, Ppp1r8, Rps3, Adck2, Rprd1b, Ythdf3, Pabpc1l, Sirt3, Rpl39, Sbno2, Gys1, Mterf2, Mllt11, Brca2, Rictor, Hint2, Arrdc4, Tmem18, Slc22a23, Fam220a, Det1, Hhipl1, Ccl27, Defb1, Usf1,
Ripk2, Popdc2, Fchsd1, Srgap2, Gatad2a, Ehd1, Apoo, Vwce, Relt, Arcn1, Akirin1, Nkap, Rps25, Dhx8, Cpeb4, Melk, Dusp5, Hnrnpd, Zdhhc9, Pkn2, Gramd2b, Nudt21, Amt, Gpr180, Xpo4,
Dock7, Nek9, Pacs2, Sat1, Mbd1, Cd1d1, Paics, Eif3d, Tmem219, Rbm7, Slco3a1, Rhbdf1, Arih1, Mrpl46, Fars2, Csrnp1, Prdm9, Nudt22, Tmem247, Aarsd1, Papolg, Nemp2, Srebf2, C2cd5, Zfp35,
LOC498836, Eya3, Tprg1l, Slc25a46, Pex11b, Slc38a12, Kbtbd2, Pml, Rad9b, Exosc10, Elk4, Mgam, Pard6a, Mrps24, Nusap1, Atosb, Tifa, Boc, Ddx19a, Map1lc3a, Rpl28, Nbeal1, Mark3, Fbxw9, Trappc6a,
Frmd6, Nudt5, Ptov1, Optn, Psma2, Acsl5, L2hgdh, Fbxo9, Tnfrsf9, Acp2, Cyfip1, Mnt, Ate1, Ssna1, Gstp1, Nhlrc2, Naa30, Pnrc1, Uvssa, Oplah, Zfp410, Inpp5j, Zfp949, Cog4, Uck2,
Rbm15, Btg3, Cul1, Chpt1, Upf3a, Mdh1, RT1-CE7, Bmf, Slc2a9, Vdac2, Mapk10, Cdon, Cdin1, Sall1, Rab30, Nkapd1, Psmd13, Them7, C1s, Myadm, Zdhhc20, Hyi, Rnf32, Slc49a3, Psmc6,
Ankrd1, Cyp2c6, Tubb6, Cdk5rap3, Vps35, Crnkl1, St6gal1, Dad1, Ribc1, Pusl1, Lrrc59, Upp1, Senp3, Eif4g1, Hdac1, Sfpq, Map3k9, Kat2a, Aldh9a1, Lmln, P4ha2, Arf3, Spns1, Crtc2, Iffo2,
Gstk1, Map3k5, Ss18l2, Ifnar2, Cdc34, Oxld1, Nudcd2, Ppp5c, Crebzf, Ecsit, Cyb5r4, Atp5mc3, Gin1, Map3k21, Limk1, Slfn4, Ftsj1, Phf20l1, Rtca, Utp3, Tprn, Card19, Clk2, Smim14, Tmem260,
Acot7, Dctn6, Mcub, Zc2hc1a, Aunip, Slbp, Dhrs11, Klhdc2, Srsf2, Clhc1, Arfip2, Hs1bp3, Emc10, Sar1b, Sema4a, Pet100, Snu13, Slc25a3, Mgme1, Dusp3, Lpcat1, Nutf2, Coasy, Haus8, Zfp787,
Pgap2, Ywhaz, Ubr4, Eci1, Klhl15, Psmd12, Fbxo7, Ctsa, Porcn, Barhl1, Mov10, Tada3, Cdnf, Urm1, Guf1, Tpmt, Zkscan7, Dolk, Phax, Tomm22, Gak, Rpl15, Amotl2, C7h8orf33, Lsg1,
Msantd4, Akna, Cps1, Pou2f1, Tmem268, Abcc3, Entr1, Mpzl3, Pierce2, Nsmce1, Prr12, Gadd45a, Ap1ar, Aldh1l2, Arfgap1, Sf3b6, Fam8a1, Atg12, Ifngr2, Fez2, Rpsa, Myl12a, Nras, Cyp4f40, Focad,
Nfe2l1, Dus2, Endov, Faul1, Polr3e, Spc25, Sgta, Acvr2b, Smim12, Casp7, Hrob, Abhd12, Ppan, Mtfr1l, Gar1, Anapc13, Zfp36l2, Fbxl4, Txndc11, Chpf, Taar7g, Tpd52, Erf, Asap3, Zfp865,
Eif2b1, Phlda1, Rab3gap2, Eif3a, Tti2, Phtf2, Mvb12a, Pms1, Gtpbp2, Slc50a1, Trim68, Qser1, Zfp655, Rad1, Gtf2b, Atg2a, Chmp7, Eci2, C1galt1c1, Mob1b, Rab43, Tial1, Acer3, H2ac21, Arb2a,
Tm6sf2, Ampd2, Banf1, Tbc1d10c, Ptpn14, Anxa11, Stx8, Slc7a1, Rpa2, Palb2, Cdkn1b, Rab3a, Szrd1, Kdm5a, Cd302, Nup205, Zfyve26, Mrpl11, Spag9, Tp53i11, Atad1, Tmem141, Zpr1, Mospd3, Hoxc10,
Ska2, Snx4, Nrarp, Snrpe, Sult1c3, Poldip2, Srm, Cic, Gphra, Usp26, Copg2, Msl1, Phb1, Foxj3, Actrt3, Tgs1, Dclk1, Kdm4c, Ets1, Zbed3, Cfdp1, Fbxl20, Khdrbs1, Tp53rka, Eif2ak3,
Dnttip2, Plcb4, Ccdc47, Nr0b2, Tubgcp6, Cul2, Acot8, Pxdc1, Bzw2, Mis18a, Akirin2, Kifap3, Niban2, Tmed9, Ccdc137, Smpd4, Zfp213, Pdhx, Rock1, Sft2d3, Hipk1, Sesn3, Perp, Meiob, Fam89b,
Uvrag, Selenok, Suv39h1, Abhd17c, Afg3l2, Alg14, Hadh, Hvcn1, Twf1, Fam241a, Zfp592, Cyp2j10, Dapk3, Ostf1, Rplp0, Mnmip1, Cox5b, Cep290, Pdlim1, Tmem184b, Rassf3, Tfcp2l1, Vrk3, Ttc4, Cnot4,
Ppm1d, Cox6c, Hebp1, Sdha, Hspa4, Cntrl, Smad2, Fbxo2, Ube2l3, Atraid, Tpbgl, Tmem169, Poldip3, Ttll1, Ncbp3, Cyp7a1, Plcxd2, Aptx, Tcp1, Capza2, C5h1orf210, Mab21l4, Rab3d, Dsg2, Ist1,
Pfdn1, Supt20h, Snapc3, Ppp2r1a, C10h5orf15, Tpx2, Kdsr, Cd2bp2, Swt1, Tspan15, Prdx5, Fbxo22, Vti1a, Moap1, Cwf19l2, Atp6v0d1, Pycr1, Dll1, Inpp5b, Trmt13, Emc8, Retreg1, Baz2b, Rsrc2, Zfp512,
Rps23, Eif1ax, Zc3h12a, Znrf1, Phpt1, Ring1, Zwilch, Brix1, Ncald, Dusp8, Tp53inp2, Tdo2, Cdc27, Ubald2, Spred3, Dnaaf19, Rabac1, Ankrd9, Dennd3, Sprtn, Nsun2, Pmpca, Tax1bp1, Abi1, Fmo1,
Qng1, Mlx, Cnot9, Gata4, Nono, Kat8, Asic5, Tf, Lcn12, Myh9, Chchd4, Adarb1, Nars1, Ppt2, Prpf4b, Ap3d1, Synpo2, Mmp14, Pla2g15, Ubap2, Tspan14, Stpg3, Mycbp2, Nol9, Rxra,
Hk2, Herpud2, Cltc, Onecut1, Gpt2, Fank1, Vps51, Arid2, Cfap210, Actr2, Kctd11, Snrnp27, Pex39, Fhod1, Secisbp2l, Zfp458, Irs3, Gmppb, Sc5d, Pard3b, Pex3, Lman2, Pacsin3, Siah1, Yae1,
Rps16, Dmac1, Acads, Tyw2, Phb2, Irf2bp2, Taf5, Rnpc3, Cmc1, Hnrnpa3, Sec22b, Hnf1b, Med15, Rps6ka5, Exoc8, Numbl, Tmsb4x, Lpin2, Laptm4b, Hax1, Crebl2, Rab20, Tnfaip8l1, Kazald1, Josd2,
Slx1b, Kiaa0586, Flad1, Abcb1b, Mtdh, Trim33, Ints13, Sptlc2, Bco2, Lrrc30, Cds2, Usp20, Ndufb6, Zfp579, Wdr83, H3f3b, Ccdc22, RT1-CE5, Iqgap2, Hmgcr, Luc7l3, Lrp3, Whamm, Slc25a5, Nmnat3,
Thyn1, Steap1, Slc22a28, Tent5a, Cisd1, Cdk17, Psmd6, Psmb1, Prkab2, Med16, Ddx56, Flt3lg, Uba3, Pdlim5, Ppox, Ppp6r3, Ung, Siral2, Dapk1, N4bp2l2, Kiaa0825, Trim65, Ganc, Pias1, Fosl1,
Nudt8, Rpl19, Tmem259, Terf1, Fezf1, Msh5, Wdfy2, Mtap, Pid1, Polr3a, P2ry1, Cox15, Prelp, Idh3b, Cdc42ep2, Tmem209, Coa5, Nuak1, Enpp2, Dkc1, F2, Sptbn1, Tpr, Zfp764, Apoa1,
Ca8, Htt, Pigv, Dnajc2, Stx4, Ibtk, Crim1, Tomm6, Capzb, Mrps27, Rgs2, H2ac20, Kank3, Cyp4f6, Srrm1, Exosc7, Rpl22-ps2, Cyp2c24, Morn5, Kmt2b, Adss2, Rps29, Polr3k, Rps15a, Fads3,
Paqr9, Ebpl, Nucks1, Uqcc6, Klc1, Chtop, Hspb2, Chchd6, Zfp329, Ubxn11, Ssr4, Wbp4, LOC500712, Fdxr, Mrps31, Desi1, Pdss2, Zpbp2, Fastkd2, Ankrd49, Septin6, Cdca3, Srpk1, Ssmem1, Gsk3b,
Brd4, Tsc22d3, Ctdp1, Ikzf5, Tor3a, C1h10orf143, Ddt, Npat, Wasf1, Lsm1, Dpf3, Mcc, Ccm2, Ttpal, Mdm2, Zranb2, Asl, Rbm43, Rasl11a, Hspa5, Trub2, Ogt, Xpr1, Caprin1, Dnase1l1,
Rab33b, Mrps9, Afp, Sac3d1, Pglyrp2, Grtp1, Fastkd1, Rsl1, Smim8, Arhgap18, Gins4, Hap1, Hist1h1d, Polr2f, Phf23, Rrm2b, Bzw1, Immt, Polr1b, Sirt2, Chd1l, Czib, Isg20, Igf1, Tcp11l1,
Inpp5k, Bhlhe41, Htra1, Gmcl1, Golm1, Sh3gl1, Plaur, Eif3j, Gpam, Cadm3, Kif24, Ccng1, Snap29, Trim23, Stard10, Hnrnpu, Tbc1d9b, Psmb4, Ccdc88c, Tes, Ybey, Polr1d, Adamtsl5, Ift88, Tsnax,
Ivns1abp, R3hdm4, Cyb5a, Zfand3, Rfc2, Adh5, Tmtc3, Ptdss2, Gck, Aprt, Lbp, Trim17, Atxn10, Glb1l, Sod1, Ddias, Trap1, Ube2h, G2e3, Adh6, Rpl3, Cox18, Glo1, Aldh6a1, Vps33b,
Tango6, Tmem65, Tbc1d7, Foxa2, Hexd, Osbpl9, Sfswap, Elp3, Lad1, Man2c1, Dhx37, Mrpl24, Rbbp4, Mtm1, Kiss1r, Gigyf2, Prkaa2, Psmb5, Exosc9, Trim44, Zfp148, Rab5if, Ciao1, Stk40, Kif20a,
Mrpl33, Pomt2, Atp6v1c1, Trim3, Id2, Tmem179b, Kpna5, Sec61b, Calm3, Nadsyn1, Yipf6, Pnpt1, Ywhaq, Eps15l1, Tob2, Cc2d1b, Orai1, Cimip3, Ccnt1, Tat, Smlr1, Pmm2, Plscr4, Eef2k, Slc46a3,
Casd1, Ggct, Ptprf, Ankrd17, Smim13, Lsm10, Hirip3, Pcyox1l, Ptges2, Iws1, Rin3, Nrep, Fam216a, Dnajc18, Dnajc27, Wdr24, Ncapg, Adcy6, Arhgap1, Mertk, Prdx3, Chchd5, Idnk, Rtcb, Jrk,
Magohb, Zfp24, Hgfac, Ptch1, Rps12, Otub1, Gngt2, Etv6, Cers5, Cenpk, Rmdn3, Khdc4, Zfhx2, Mtch2, Tcf12, Fbxo32, Mars1, Cox7c, Sqle, Stt3b, Pex6, Mdm4, Slc71a2, Mon2, Eif3b,
Pten, Mylk, Ranbp9, Psip1, Ints6, Marchf2, Atp6v0c, Cops7a, Gcnt2, Tkt, Ankrd55, Pnisr, Mau2, Exd1, Chaf1b, Ube2o, Crcp, Tlr3, Pcm1, Ifi27l2a, Htr2b, Tsnaxip1, Cdc20, Cenpe, Tnfrsf1a,
Ift70b, Psma3, Rbm18, C4h2orf42, Apba3, Nrbf2, Abhd2, Nfkbil1, Camsap1, Bptf, Mst1r, Timm17a, Cyb5d2, Coro1b, Ift38, Kdm8, Ufl1, Taf6l, Ercc5, Sebox, Cfl1, Hspe1, Dsp, Syt17, Cd55,
2510039O18Rikl, Cnbp, Bpgm, LOC501233, Arsl, Eml5, Mcur1, Emc1, Gsr, Zfpm1, Accs, Slc25a28, Gpaa1, Hs3st3b1, Asgr1, Nup98, Pcyt1a, Nelfe, Slc25a37, Tm2d2, Kdm3a, Smoc2, Tas1r1, Dynlt2b, Dnajc13,
Phospho2, Rev3l, Nr1h4, Gsto2, Nsun5, Rassf8, Gstm7, Bltp1, Pnpla7, Tuft1, Nr5a2, Dst, Hltf, B4galt7, Pemt, Rabl6, Scfd2, Slc25a39, Timm44, Lamtor5, Tjp2, Ambp, Ik, Tmed1, Hs6st1,
Eif2ak4, Slc6a6, Cep120, Tmem79, Ddx27, Abca7, Nup93, Cox20, Pcbp2, Slc7a11, Galc, Sh2d4a, Blm, Msantd5, Dnajc12, Hnrnpf, Ift74, Ncoa3, Ube2e3, Ddhd1, Necab2, Otud6b, Clpp, St3gal4, Sf3a3,
Lctl, Pole, Tars2, Ndufs2, Bcap31, S1pr2, Mcm8, Tmem106a, Cldnd1, Yrdc, Mxd1, Mphosph8, Ppcs, Ppp1cb, Megf8, Ube2q1, Snrk, Dot1l, Ficd, Cdca7, Dimt1, Mterf1, Gpat4, Myorg, Wars1,
Tnfaip1, Ric8b, Fnip2, Vgll4, U2af2, Ppp1r3c, Hbp1, Klf5, Pnrc2, Kifc1, Naif1, Mtmr2, Etnk1, Gpr3, Rcc1, Ddc, Tdg, Phaf1, Rbks, Tiparp, Csrp2, Scp2, Bin3, Celsr3, Cnot7,
Mylip, Dnajc3, Mgmt, Vma22, Lto1, Ptpn11, Sos2, Nherf1, Elp2, Mms19, Bcs1l, Mtrfr, Fabp1, Orc6, Ddx17, Echdc2, Mgat4b, Pcnx3, Klhl11, RT1-CE16, Col23a1, Polr1a, Cope, Stx3, Gtse1,
Naga, Chp1, Prmt2ip, Stx12, Gjb1, Ctsl, Septin10, Txn2, Marchf6, Ube2k, Skp1, Sectm1b, Pawr, Iqch, Pdcd6ip, Ak2, Enkur, Nsun6, Prdx1, Sbf1, Ippk, Radil, Sh3pxd2a, Abhd14b, Msmo1,
Trappc4, Sec16a, Cdca5, C3, Pdpk1, Myl6, Dld, F2rl1, Qsox2, Tbrg4, Kars1, Zcchc7, Zfr, Taf10, Tmem242, Tmem254, Map3k11, Spice1, H1f6, Manba, Rpl32, Cers6, Mcoln1, Smagp, Hal,
Eef2kmt, Esrra, Prmt2, Lect2, Isoc2b, Med14, Bcat2, Plekhm1, Fgd6, Map3k3, Trim25, Xrra1, Stn1, Hp1bp3, Selenoo, Nfil3, Ddx3y, Trappc3, Vwa7, Bag1, LOC362863, Acbd6, Xylb, Tmem63a, Rp2,
Cstf3, Srsf9, Samd3, Smad4, Wdr47, Nfatc3, Lekr1, Siral1, Saa4, Rttn, Pja1, Cd164, Cbx8, Cdc42, Pclaf, Urad, Hikeshi, Zbtb3, Dhx16, Cdip1, Cyria, Telo2, Ankrd52, Slc2a12, Sf3a2,
Zfp322a, Sts, Fsip1, Ndufaf7, Mras, Camsap2, Map3k7cl, Usp15, Cryba2, Vps25, Rpl23, Srp54a, Mrpl51, Zfp41, Actmap, Deptor, Agt, Trmt10c, Frg1, Abhd5, Nrbp1, Dohh, Dek, Peli3, Bacc1,
Filip1, Rexo2, Tle6, Cd81, Ppp4r4, Cxcl10, Ccdc127, Myof, Galns, A1cf, Guca1a, Oxr1, Mtmr12, Nup155, Mcm6, Ift122, Aco1, Mrpl34, Helq, Npc1, Nxt1, Gca, Dym, Hmces, Apoc4,
Carhsp1, Ager, Bmpr2, Gid4, Irx2, Dhdds, Atg4b, Fnbp1l, Btf3, Med12, Atf5, Gmeb2, Arl6ip1, Trnau1ap, Rhbdf2, Ptpn12, Nav1, Akr7a3, Msantd2, Snrpd2, Ssh2, Zfp367, Ddah2, Epg5, Tab1,
Nsl1, Taf3, Cnppd1, Exog, Col20a1, C8h11orf52, Becn1, Itm2c, Mapk15, Rbm15b, Egr2, Mrps14, Cdc45, Castor2, Polr3g, Alkbh3, Inpp5f, Rnasek, Rlf, P4hb, Exosc3, Arel1, Acadm, Armc9, Nt5dc3,
Gpnmb, Mrpl23, Ldha, Dcaf1, Rnd2, Atp10d, Pole4, Fam193b, Csnk2a2, Tbce, Lrrc56, Atp5pd, Gne, Elovl1, Cd14, Cep85, Scfd1, Edaradd, Mrps10, Cops7b, Cyren, Gab1, Dlg2, Rhob, Ell,
Slc22a6, Zfp382, Coq6, Igsf5, Rps2, Tcta, Pfkm, Hacl1, Cds1, Dtl, Dennd2c, Pop7, Wfdc2, Tmem205, Dram1, Bcar1, Slco5a1, Nop14, Cxxc4, Exosc1, Leo1, Taf12, Ccnc, Tbc1d4, Prrg4,
Ubxn6, Sumf2, Abcg5, Mad2l2, Slc38a9, Rab10, Bnip3, Pum2, Ptrh1, Raly, Glrx3, Bnip2, Nhsl3, Fam13a, Mef2d, Ppp1r12c, Mideas, Irf2bp1, Mthfr, Dusp19, Plpp1, Itgb8, Zmynd15, Gpd1l, Uevld,
Brme1, Nat10, Zfp771, Tfap4, Sp1, Tom1, Afg3l1, Gtf2h2, Adck1, Ythdf1, Sos1, Aamp, Pdzk1, Pald1, Khnyn, Dvl1, Pygl, Ppp1r37, Rps27a, Ttbk1, Ap1s2, Eef1akmt4, Mug5, Ppp1r10, Hsf2,
Brap, Hspa9, Naa40, Shcbp1, Rhog, Icam1, Dusp18, Med23, Rnaseh2b, Fhip1a, Eif3e, Ubiad1, Prkag2, Sphk2, Alg10, Tubb5, Fdxacb1, Wdr76, Rnf19b, Cd274, Dgat1, Abce1, Irak1bp1, Ndufs4, Ppp2r2d,
Mpc2, Wtap, Tpd52l2, Leprot, Xpa, Zc3h18, Dars2, Pf4, Gba2, Rmp64, Wdr26, Pex11g, Tnrc6a, Pccb, Basp1, Cstf1, Cxcl12, Rtraf, Cep295, Prkag1, Pdzd8, Rrp9, Pop4, Kntc1, Vps26b,
Ddx20, Chac1, Mmp17, Ccdc61, Taf13, Ncapd3, Setd7, Trpc1, Rbm47, Cfhr2l1, Ppp3ca, Prorp, Cndp2, Ddx42, Lrig3, Metap1d, Sdccag8, Slc39a7, Zfp263, Cenpt, Elavl2, Acy3, Ylpm1, Cox4i1, Tubb2a,
Ccdc32, Stx18, Ubxn1, Zfp248, Rfx1, Tec, Aldob, Cct3, Rufy1, Nqo1, Mutyh, Xpo6, Ypel3, Lrrc47, Ercc3, Ccdc9b, Cct6b, Pls3, Hsbp1, Sirpa, Lrrc28, Adamts9, Sacs, Wdr53, Scarb2,
Pcmt1, B3galt6, Prrc1, Engase, Tjap1, Slain2, Tnfrsf19, Mrpl21, Catip, Fbxo46, Rnf185, Ankmy2, Slc25a20, Mlycd, Fn3krp, Rpp38, Sdcbp, Cep89, Zfp354a, Sh3bgrl2, Cfap77, Pias3, Angptl8, Rbm48, Kansl3,
Ggn, Atp5f1e, Gltpd2, Lamtor4, Rad17, Hnrnph1, Gse1, Cks2, Tp53, Usp27x, Tedc2, Slx4, Acap3, F3, Clk3, Cnnm2, Syap1, Nelfb, Zfp346, Lipc, Pak1, Igf2r, F9, Golgb1, Ints3,
Dph6, Dtymk, Vps13d, Cgnl1, Pik3c2g, Timm50, Dbp, Sec61g, Tmem9, Smap1, Tceanc2, Lst1, Noct, Slc12a4, Snrpb, Gon7, Psmd7, Prdx2, Rbbp6, Slc25a13, Gbp2, Mrps35, Zfp180, Mturn, Cops2,
Slc10a6, Rtl9, Adtrp, Otub2, Pafah2, Stk10, Lmf2, Lsm5, Vcl, Glcci1, Dock9, Erp44, Clec2g, Ube2v1l1, Sec61a2, Usp6nl, Naf1, Fus, Crot, Sbsn, Ndufa7, Ciz1, Tubgcp3, Srgn, Brd8,
Creb1, Commd10, Dpy19l4, Il13ra1-ps1, Pfas, Sox7, Ccnf, Eif2d, Fbxw8, Cmtm6, Usp30, Trappc6b, Mcts1, Zfp764l1, Islr2, Sh3gl2, Pdxdc1, Shank2, Phf3, Hccs, Senp8, Znrd2, Epop, Wdr20, Ipo13,
Tyw5, Chd4, Rps21, Kctd5, Trmt1l, Zmym4, Cib1, Stk11ip, Pdcd4, Ces4a, Stat6, Rabl2, Vps72, Xkr5, Cxcl9, Nek2l1, Mapre1, Mocs3, Mocs2, Prnp, Vps9d1, Zbtb5, Med6, Lbh, Rwdd2a,
Azi2, Stim2, Sars1, Aagab, Pnpla4, Epm2a, Nmt2, Rexo1, Fmo3, Parp14, Cyp2c13, Erbb3, Spata7, Erh, Tst, Atp6v0a1, Rnf167, Itih2, Marveld2, Ddx59, Rpa3, Gm2a, Slfn2, Sf3b4, Rras,
Wdpcp, Rps8, Tbc1d23, Ccdc150, Aup1, Pah, Ubox5, Gclm, Nr2c2ap, Atrx, Zkscan8, Mettl27, Cox17, Rpusd4, Npm1, Lzic, Stpg1, Mgrn1, Trappc1, Mrpl27, Mms22l, Polr2d, Ptcd2, Rnf44, Smc4,
Gmip, Prpf4, Sdf2l1, Rnd3, Cyp51, Cox5a, Dnase2, Mlec, Ythdf2, Cdc123, Nucb2, Slc35e1, Srsf11, Bcl9, Cdc6, Acaa1a, Fgfr1op2, Cog8, Magi3, Kif5b, Polr3c, Ppm1b, Hnrnpl, Trim34, Eif4g2,
Ppil6, Dcaf11, Asf1a, Stk17b, Zbtb20, Cycs, Dazap2, Or12j5, Tmem201, Tapbp, Fga, Iqcc, Ccdc14, Rapgef3, Wipi1, Klhl9, Xpnpep1, Cmya5, Trmt2a, Dynll2, Ccdc138, Znhit1, Pnn, Emg1, Abraxas1,
Tmem80, Gorab, Snapc1, Mmgt1, Ginm1, Snapc5, Metap2, Eif2s1, Ptpn2, Agap3, Zfand1, Cdpf1, Cenatac, Nedd9, Dnajc25, Samd4b, Tuba4a, Plagl2, Rac1, Hadha, Acvr2a, Sap18-ps1, Dnajc14, Ccdc191, Cfap263,
Ndufa13, Fam53a, Cyp2d3, Psrc1, Tada1, Osbpl8, Sap30l, Mettl3, Fzd4, Trim41, Spink13, Setdb1, Safb, Elavl1, Shtn1, Rps26l1, Aaas, Cul3, Yeats2, Rnh1, Snrpg, Evi5, Cnksr3, Syngr4, Ift140,
Arl1, Rbpj, Tead3, Ptgr2, Vwa2, Yars1, Kif11, Abcf2, Tef, Hnrnpk, Acd, Slc22a18, Pip4k2c, Cbx3, Poll, Atp5mc1, Ccl20, Snf8, E2f6, Mpg, Maff, Rell2, Apoa5, Zfp57, Med1,
Tkfc, Mrpl41, Rilpl2, Pla2g6, Klhdc7a, Spns2, Alpk1, Erlin1, Ehhadh, Rbp4, Ssr1, Ppp1r21, Hectd1, Ltbp4, Cks1b, Hps5, Ankrd13a, Ofd1, Krt8, Adh6a, Xpo7, Slc16a2, Dpy30, Commd7, Arfip1,
Slf1, Cnot11, Pabpc4, Elof1, Fem1a, Entpd6, Il17b, Samhd1, Aox1, Stmp1, Cep76, Fdx2, Izumo4, Pfdn4, Ctu2, Chm, Irx5, Tgfb3, Zbtb44, Glrx5, Casc3, Agl, Lrrc75b, Ctsd, Gfod1,
Bltp3a, Rint1, Sec11a, Sirt7, Ankle2, Nuf2, Vdr, Nkpd1, Gda, Cog6, Zmynd8, Smim29, Apon, Slc16a13, St13, Fbxl3, Vipas39, Rmdn1, Ttc9, Bcl3, Nadk2, Micos10, Suv39h2, Dcakd, Sdf2,
Nme1, Dhx38, Esf1, Dok4, Myd88, Chmp5, Galk1, Ube2g1, Nf2, Scn1b, Sbf2, Mcm10, Sh3d19, Slc5a6, Rpp21, Ptp4a1, Plk4, Parp3, Eef1akmt3, Polr3h, Riok1, Sugt1, Isca1, Ankrd2, Mif4gd,
Rnf125, Dmtf1, Otud1, Ppid, Dgat2, Abtb1, Ppme1, Slc37a3, Mmp19, C9, Tmem216, Cfap52, Galnt10, Tspyl2, Apoh, Dars1, Cpb2, Zc3h6, Ap4b1, Abhd16a, Ahsa2, Cisd2, Rrp12, Slc25a48, Arg2,
Fbxw11, Wdfy1, Aph1a, Pelp1, Rnf8, Slc13a2, Psme4, Wdr74, Wif1, Nip7, Irs2, Med28, Ccdc124, Tiprl, Traf6, Grk5, Hrg, Scamp4, Mzt2, Ppih, Clasrp, Vwa8, Ankrd16, Bloc1s5, Rbx1,
Krtap13-1, Acbd4, Irgq, H2ac4, Slc19a2, Tex14, Rps4x, Bhlhe40, Kiz, Mccc2, Slc2a2, Atp7a, Copb1, Zfhx4, Cenpu, Ska3, Prepl, Sult2b1, Foxo3, Gls, Rps7-ps20, Slc35e3, Pik3c2b, Reep5, Rgs12,
Dnajc7, Eps8l2, Cyp1b1, Banp, Cfap119, Cep104, Api5, Nadk, Stard7, Rbm27, Krr1, Sap130, Ets2, Virma, Sergef, Eftud2, Hscb, Ppp1r15a, Rnf122, Izumo1, Sft2d2, Gpcpd1, Snai2, Ifnar1, Samd4a,
Asah1, Cutal, Rhoj, Smarcd2, Lamtor2, Fn1, Bag6, C7h22orf23, Dck, Prickle3, Hsd3b5, Slc31a1, Naca, Ash2l, Kif18a, Nolc1, Phrf1, Mrps18c, Hexim1, Ssu72, Ranbp2, P3h4, Cd68, Slc37a1, Cep135,
Isy1, Mrps7, Cd63, St3gal3, Birc3, Cr1l, Cacybp, Cetn2, Flrt3, Selenos, Dynlrb2, Mcu, Top3a, Mcmbp, Ndor1, Epas1, Gle1, Mtrf1, Srp9, Slc25a25, Arrdc1, Znfx1, Znf846, Slco1a5, Mat2b,
Slc6a9, Amacr, Tbc1d10b, Ing2, Abl1, Fbxo31, Slc25a26, Sec14l1, Msi2, Ugt2b37, Glod4, Bltp3b, Diablo, Yipf3, Stat4, Trpt1, Dhx35, Gsk3a, Snrpa1, Arf5, Bmp1, Itga3, Sdhd, Kiaa1191, Gnb2,
Rora, Hsd11b2, Aldh3a2, Fat1, Zfp414, Rhoq, Ttc8, Nr2f2, C10h1orf35, Hdhd3, Narf, Stimate, Klhl7, Hspd1, Gpr146, Supt7l, Gucd1, Zbtb41, Trim59, Traf2, Calm2, Tcf7l1, Hist1h2bh, Anxa13, Casp8,
Ipp, Rheb, Ebag9, Mtf2, Mrpl14, Pygo2, Id3, Ern1, Trim39, Pkig, Zbtb43, Aktip, Mrps28, Tfb1m, Polr3f, Med13, Slc25a17, Wdfy3, Pea15, Hexim2, Gcfc2, Tlr6, Ints7, Ablim3, Dnah2,
Cdkn1a, Mrps23, Rassf6, Gtf3c2, Ing5, Prmt5, Gdi2, Dnajc30, Ctdnep1, Eva1a, Aox3, Mtif3, Slc37a2, Cnot6l, Cish, Inpp5a, Nelfa, Snx8, Lrch1, Cdhr5, Tmem218, Zng1a, Pum1, Eif1, Rab8b,
Ankrd61, Apom, C3h11orf91, Rhbdd1, Rsf1, Znhit6, Pde6d, Cep63, Ap5s1, Smox, Slc5a9, Ect2, Txnrd2, Cfap184, Mrs2, Wap, Akr1c12, Rwdd1, Anxa4, Acot5, Srp19, Ncapd2, Gga2, Pfkfb2, Lyn,
C3ar1, Cltb, Epha1, Ubp1, Rab11b, Plcd3, Ppp1r3d, Rmc1, Rab4b, Mblac1, Emc7, Alyref, Dbnl, Golph3, Pms2, Anks3, Cebpz, Hnf4g, Slc25a38, Sdr42e1, Upf1, Acin1, Atpaf2, F13b, Fam174c,
Thrsp, Sh3glb2, C10h17orf75, Acvr1c, Tbc1d13, Lin37, Cdc42bpb, Pigc, Wdtc1, Gas2l1, Mia2, Tmem147, Ncoa5, Ass1, Tmpo, Cul4a, Pfn4, Comt, Acacb, Zc3h15, Dusp4, Txndc9, Zfr2, Sphk1, Coq2,
Ces1f, Trip10, Ufsp1, Rnf166, Rbfox2, Dyrk1b, Apof, Dnajc24, Smap2, Bcl2l13, Ppil1, Ttc1, Stub1, Fignl1, Hbs1l, Rgs9, Ccdc33, Gtpbp8, Shprh, LOC102555635, Dnai1, Trim14, Nans, Tnfsf12, Rfc4,
Amz2, Pkia, L3hypdh, Vtn, Timeless, Gtf2h3, Mettl22, Poglut3, Fbh1, Nopchap1, Hdac10, Gnai3, Tubg1, Oas1b, Slc25a44, Lyar, Drc4, Srp14, Cxxc1, Slc35e4, R3hdm2, Abca8a, Ube2a, Arfgap3, Msra,
Ywhae, Nudt15, Rarres1, Cars2, Mapk6, Slc22a8, Mrpl49, Tmem156, Cfhr4, Chordc1, Arhgef38, Fads2, Lpcat3, Sil1, Il1rap, Tomm20, Hmmr, Ap1m2, Rpl10l, Alkbh7, Mapkapk3, Ilf3, Bambi, Asb7, Chd6,
Cry1, Cyth2, Entpd4, Galk2, Zfp358, Pgrmc1, Zup1, Tceal8, Abhd18, Nhej1, Rundc3a, Rps7, Plec, Pcdhga7, Crlf2, Tcea1, C11h21orf91, Alms1, Gabarap, Fhip2a, C13h2orf76, Stk3, Dclre1b, Nup85, Lrch4,
Bfar, Bid, Anapc5, Myef2, Prcc, Chmp1a, Otulin, Ccng2, Exoc4, Mnda, Lims2, Antxr1, Mrfap1, Mettl14, Acaa2, Ercc2, Eif2s3y, Tbcd, Ube3d, Il17rb, Gata3, Pi4k2a, Gtf2e1, Edem2, Mrpl44,
Zhx1, Ppfibp2, Sp4, Rpl10a, Odf2l, Tpt1, Ruvbl2, Tdp2, Arhgef7, Scrn1, Ipmk, Dstn, Mfsd12, Mrrf, Smpdl3a, Zkscan1, Nop58, Aen, Hpd, Cop1, Uox, Cyb5r3, Eif5, Ehd4, Rmnd5a,
Large1, Thoc2, Fam98c, Desi2, Tmed2, Xpnpep3, Arl2bp, Hacd2, Csrp1, Atp6v1g2, Zfp133, Pdlim2, Hdgf, Sp8, Aspg, Tbl3, Vill, Trabd, Fetub, Sdf4, Zfp773-ps1, Ankib1, Tedc1, Map4k1, Proser1,
Tomm7, Krtap20-1, Tmem183a, Armh3, Cryl1, Srl, Set, Tmprss12, Chic2, Derl1, Mterf4, Hoxc6, Ptma, Atp5f1a, Bbs4, Zswim4, Copg1, Cxcl16, Plekha5, Setd2, Cxcl1, Itpr1, Ctnnbip1, Ccdc163, Cfi,
Obi1, Gprc5a, Nppc, Nupr2, Poc1b, Uqcc1, Rnf187, Pi4k2b, Zfpl1, Nicn1, Gadd45g, Pla2g12a, Arhgef10l, Nudt2, Crkl, Gatad1, Drc3, Gadd45gip1, Trappc13, Zfp574, Cops8, Zbtb25, Atp9b, Actr3, Mtss1,
Efhd2, Gtf3c6, C5ar2, Socs1, Taf9, Naa38, Csnk1g2, Cdc25a, Pofut1, Rad9a, Adpgk, Stk11, Cask, Anxa2, Cfap126, Acot2, Enpp1, Prtfdc1, Adap2, Tsg101, Rab13, Slc25a33, Akr1d1, Agps, Dact3,
Msrb3, Nhlrc3, Smarcad1, Ncbp1, Abhd1, Abcf1, Zmynd12, Cdc5l, Strada, Bub3, Ubtd1, Arf6, Bcar3, Mapk14, Peak1, Spp2, Usp10, Cage1, Ddost, Stat5b, Gzma, Dnaaf4, Actr1b, Dusp2, Ctcf,
Rassf1, Flvcr1, Stx5, Sav1, Pip5k1a, Mical2, Adck5, Nfe2l2, Fli1, Mak16, Psma1, Arpc5l, Mta3, Atp6v0e2, Irs1, Slc25a15, Nr1i3, Ccdc50, Dnajb9, Cyp4f5, Suco, Aff4, Atp5f1c, Gpr107, Mafb,
Mob3a, Fancb, Ephb2, Arl5b, Tamm41, Prpf6, Mrpl20, Cdca7l, Tp53i13, Ralgps2, Fhod3, Ambra1, Parn, Cyp11a1, Itgb1bp1, Rbm45, Stam2, Xtbd1, Tmem184a, Naa25, Slc9a1, Cpn1, Dcp1b, Pi4ka, Mtrex,
Dnm2, Scyl2, Micos13, Zfp775, Ctbs, Rbms2, Spata33, Rad23a, Cpeb2, H2ac18, Rplp1, Srrd, Ulk1, Dpysl5, Rad51, Idh3g, Men1, Ttpa, Eola1, Eif4a2, Ndufaf5, Ctsb, Gpatch4, Spata17, Dpm3,
Rpgrip1l, Mdc1, Ext2, Arl5c, Sqstm1, Helz2, Naglu, Pmm1, Actr10, Psma6, Lrr1, Apcs, Dnlz, Asf1b, Sorbs2, Ephx1, Zbtb22, Cyp3a18, Higd2a, Naa15, Acap2, Prmt7, Nat1, Acod1, Pkd1,
Alkbh4, Idh2, Slc38a3, Slc26a2, Zfp128, Nedd8, Phf7, Nrdc, Tango2, Drosha, Xpo5, Mims1, Tent2, Snx14, Pcnt, Cadm4, Fbxo36, Smpd2, Wsb1, Agrn, Snx12, Eif3m, Ube3a, Abcd2, Ugt2b15,
Ramac, Dgcr8, Slc12a9, Ssx2ip, Etf1, Coq4, Ggcx, F8, Tmem115, Ctns, Wdr70, Psmc1, Tspyl4, Stag2, Tbc1d2, Sbds, Gtpbp1, Lss, Ttc39c, Cebpb, Schip1, Snx24, Supv3l1, Fbxo10, Spint2,
Mdh2, Daglb, Wdr90, Krt80, Psmg4, Mak, Cyp2c22, Unk, Pank3, Setmar, Mrto4, Mrps26, Adh1c, Taf6, Pigu, Stx7, Dnajb6, Grb2, Lmtk2, Abcb1a, Rwdd2b, Slc30a1, Elf3, Smad3, Mims2,
Klra4, Rdh8, Dram2, Cers2, Sub1, Ppm1h, Edn1, Trip12, Pdgfa, Mocs1, Brd10, Anapc10, Ptrh2, Hexa, B3galt1, Rom1, Dnph1, Sppl2a, Rhebl1, Tia1, Pbk, Fcgr3a, Amdhd2, Pgk1, Lmntd2,
Exoc5, Tmem138, Areg, Ethe1, Mat2a, Actn1, Prkag3, Vcf1, Dnajb11, Zfp397, Cuedc2, Cfap97, Arap2, Tmem106c, Phldb3, Mks1, Klhdc4, Gpc4, Lrrc58, Serpind1
